Organism: Canis lupus familiaris
Source: Gene Ontology annotations
Aspect: biological process
Evidence codes: IEA electronic annotation

Genes annotated directly (1):
- E2F8 (E2F transcription factor 8): involved in, IEA

GO term: cell cycle comprising mitosis without cytokinesis
A mitotic cell cycle in which mitosis is completed but cytokinesis does not occur, resulting in a cell containing multiple nuclei each with a chromosomal complement of the original ploidy (usually 2N).
Identifier: GO:0033301
Parent terms: is a mitotic cell cycle
